Organism: Homo sapiens
Source: miEAA, NPInter mature

microRNAs (32):
hsa-miR-200c-3p, hsa-miR-19a-3p, hsa-miR-30a-3p, hsa-miR-3189-3p, hsa-miR-124-3p, hsa-miR-30d-3p, hsa-miR-200b-3p, hsa-miR-323b-3p, hsa-miR-508-3p, hsa-miR-196a-3p, hsa-miR-219a-1-3p, hsa-miR-614, hsa-miR-429, hsa-miR-616-3p, hsa-miR-527, hsa-miR-506-3p, hsa-miR-125b-2-3p, hsa-miR-4289, hsa-miR-211-5p, hsa-miR-135a-5p, hsa-miR-26a-2-3p, hsa-miR-505-3p, hsa-miR-34a-3p, hsa-miR-19b-1-5p, hsa-miR-30e-3p,
hsa-miR-135b-3p, hsa-miR-576-3p, hsa-miR-204-5p, hsa-miR-3119, hsa-miR-4328, hsa-miR-518a-3p, hsa-miR-561-3p

microRNA set: FER
